Organism: Homo sapiens
Source: Harmonizome dataset COSMIC Cell Line Gene Mutation Profiles
Set type: cell line
Association: gene-cell line associations by mutation of gene in cell line
Measurement: gene mutation by data aggregation

Genes (406):
AANAT, ABCA8, ACAA1, ACACA, ACACB, ACP5, ACRBP, ADAMTS12, ADAMTS9, ADGRE1, ADGRF1, ADGRF4, ADGRL2, AGBL2, AHNAK, AKAP13, AKT3, AMPH, ANKRD13B, ANKRD13C-DT, ANKRD29, ANKRD35, ANKRD36, ANKRD36C, AP3B2,
ARHGAP18, ARHGEF17, ARID4A, ARIH2, ARMC1, ATCAY, ATF7IP2, ATRX, AVIL, BCO1, BDKRB1, BIRC6, BLTP1, BNIP3L, BOP1, BRICD5, BTBD16, CABLES2, CABYR, CACNA1I, CACNA1S, CAND2, CAPN11, CARM1, CASR,
CBR1, CCDC116, CCDC144A, CCDC57, CCDC87, CCDC88A, CCDC88B, CD300E, CDHR2, CDKN2A, CDT1, CELSR2, CENPE, CFAP74, CIITA, CKAP4, CLU, CNOT12, CNTN5, COL10A1, COL21A1, COL26A1, COL4A5, COL6A3, COL7A1,
COQ10A, COX10, CPT2, CR2, CRIPAK, CSTF3, CUL7, CWC22, CYFIP2, CYP4V2, DAP3, DAPK2, DCTN1, DDX4, DGKD, DHX58, DIO1, DNAH17, DNAH6, DNAJA3, DNAJA4, DOCK11, DOCK2, DTHD1, DTX4,
DYNC1H1, EDAR, EHHADH, EMC8, EP300, EPHA6, EPHB3, EPHB4, EPPK1, ESF1, ESYT2, EXD2, FAM114A1, FAM221B, FAT1, FBRS, FCGBP, FDFT1, FGF6, FGFR1, FHDC1, FHIP2A, FLG, FMN2, FOXJ2,
FRYL, FSBP, FURIN, FYCO1, GABRG3, GARRE1, GATM, GBP7, GIGYF2, GLA, GLRA1, GNG12, GOLGA6A, GOLGB1, GPAA1, GPR55, GRIA4, GRK1, GRTP1, H2BC21, H3C1, H4C9, HAUS4, HCLS1, HEMGN,
HIGD2B, HLA-DMA, HMGXB4, HOXB2, HSPA4, HSPB1, HTR1D, HUWE1, HYDIN, IFT80, IL12RB2, IMPG2, INPP5J, INTS9, IPCEF1, IQCF5, ISY1, ITGA3, ITGA5, ITGBL1, KCNH1, KCNH4, KCNH7, KCTD1, KCTD13,
KIAA0825, KIAA1549, KIAA1671, KMT5B, KNDC1, KRT76, LAD1, LAMA2, LAMA3, LAMA5, LANCL1, LCN12, LCP2, LDHAL6A, LDHD, LILRB4, LPAR5, LRP5, LRPPRC, LRRC32, MAD1L1, MAG, MAGEA3, MAGEB3, MAN2B2,
MAP1A, MAPRE3, MCM3AP, MCM6, MED11, MGA, MMP9, MON2, MRM2, MROH2A, MRTFB, MTCL2, MUC12, MUC16, MUC17, MUC4, MXRA5, MYH4, MYH8, MYO10, NAP1L2, NBPF10, NCKAP5, NCKAP5L, NCOR2,
NDUFS3, NDUFV1, NECAP2, NECTIN1, NEUROD6, NHS, NKIRAS1, NOL12, NOP16, NPHP1, NPHP3, NPIPB3, NPY2R, NRAP, NRP1, NUP210, NXPE4, OR13C9, OR2T4, OR5L2, OR6T1, OTOG, PANX3, PAPPA2, PARD3B,
PARP1, PC, PCDH7, PCDHB10, PCDHGB4, PCMTD1, PCNX3, PCYOX1L, PDIA3, PDS5B, PDXDC2P-NPIPB14P, PEAR1, PEX1, PEX6, PGRMC1, PIGO, PIGU, PILRB, PKD2L1, PKN3, PLA1A, PLPP7, PNMT, PNPT1, POLI,
PPARGC1A, PPFIA1, PRKCA, PRKDC, PRPF3, PRR12, PTCH1, PTGR3, PTGS1, PTX4, PXDN, RAB26, RAB40B, RAD51AP2, RASGRP4, RBM12B, REXO1, RGPD4, RGS8, RHOJ, RIF1, RNASE10, RND3, RNF152, RNF44,
RP1L1, RPTOR, RRP1B, RTL8C, RYR2, SAMD3, SARM1, SATL1, SCML2, SCN3B, SCRN1, SEC24A, SETD4, SGCE, SHANK1, SHC3, SHPRH, SIGLEC10, SIRT3, SLC15A1, SLC19A2, SLC22A13, SLC22A6, SLC25A18, SLC27A5,
SLC2A4, SLC52A1, SLC5A3, SLC6A17, SLC6A4, SMC4, SNRPD2, SNX16, SNX8, SPHK2, SPRED2, SQOR, SRL, STAG2, STEAP3, SYNDIG1, SYNE2, SYNM, TACR3, TBC1D4, TBC1D9B, TCAP, TCEAL5, TCF7L1, TCHH,
TEX10, TGFB2, THAP4, THBS1, THRB, TLE3, TMC4, TMC6, TMED5, TMEM25, TMEM33, TMEM59, TMEM63A, TMEM86A, TMPRSS6, TMPRSS9, TNFAIP2, TNR, TNRC18, TP53, TP53TG5, TRIM11, TSLIG3B, TTLL11, TTLL2,
TTN, TYRP1, UBA6, UBAP1, UBXN11, UGT3A1, UGT3A2, UNC80, VANGL1, VPS13A, VSNL1, VTN, WDR53, WDR5B, WIPF2, WNK2, WNK4, WWC2, ZBTB17, ZFYVE21, ZMYND8, ZNF117, ZNF433, ZNF462, ZNF502,
ZNF586, ZNF724, ZNF732, ZNF860, ZNF99, ZSCAN5DP

Set: EW-11
